Organism: Candida parapsilosis CDC317
Source: Gene Ontology annotations
Aspect: biological process
Evidence codes: IEA electronic annotation

Genes annotated directly: acts upstream of or within, IEA (5):
CPAR2_106370, CPAR2_700330, RAD1, RAD14, RAD2

GO term: nucleotide-excision repair involved in interstrand cross-link repair
Any nucleotide-excision repair that is involved in interstrand cross-link repair.
Identifier: GO:1901255
Synonyms: NER involved in ICL repair; NER involved in interstrand cross-link repair; nucleotide-excision repair involved in ICL repair
Parent terms: is a nucleotide-excision repair; part of interstrand cross-link repair
